# mannose-6-phosphate isomerase activity

Organism: Candida albicans SC5314
Source: Gene Ontology annotations
Aspect: molecular function
Evidence codes: IBA biological aspect of ancestor; IDA direct assay; IGI genetic interaction; ISS sequence or structural similarity

Catalysis of the reaction: D-mannose 6-phosphate = D-fructose 6-phosphate.

Genes annotated directly (1):
- PMI1 (mannose-6-phosphate isomerase): enables, IDA PMID:8180205; IDA PMID:8011630; IGI with RefSeq:NP_416130, SGD:S000000805 PMID:7785330; ISS PMID:7785330; 2 more

Identifier: GO:0004476
Parent terms: is a intramolecular oxidoreductase activity, interconverting aldoses and ketoses
